Organism: Homo sapiens
Source: miEAA, miRPathDB WikiPathways mature

microRNAs (5):
hsa-miR-888-5p, hsa-miR-3613-5p, hsa-miR-4280, hsa-miR-497-3p, hsa-miR-1299

microRNA set: Zinc homeostasis
